Disease: classic dopamine transporter deficiency syndrome
Species: Rattus norvegicus
Database: Alliance of Genome Resources disease annotations
Description: A dopamine transporter deficiency syndrome characterized by infantile onset of chorea, dystonia, ballismus, and orolingual dyskinesia followed by progressive parkinsonism-dystonia that has material basis in homozygous or compound heterozygous mutation in the SLC6A3 gene on chromosome 5p15.33. Another distinct feature is an elevated homovanillic acid to hydroxyindoleacetic acid ratio in cerebrospinal fluid.
Identifier: DOID:0070489
Synonyms: classic DTDS; infantile parkinsonism-dystonia 1; PKDYS1
Parent terms: is a autosomal recessive disease; is a dopamine transporter deficiency syndrome
Evidence codes: IEA electronic annotation

Associated genes (2):
- Slc6a3 (solute carrier family 6 member 3): implicated via orthology, IEA based on DAT (Dme), SLC6A3 (Hsa)
- Slc6a2 (solute carrier family 6 member 2): implicated via orthology, IEA based on DAT (Dme)
